Organism: Homo sapiens
Source: TFLink, small- and large-scale evidence

Targets (1):
MMP2

Transcription factor: SSX2 (SSX family member 2)
